GOBP_MEMBRANE_BENDING
Homo sapiens, MSigDB 2026.2.Hs, GO biological process

membrane bending

Exact source: GO:0097753

Members (5):
- ICA1 (islet cell autoantigen 1)
- ICA1L (islet cell autoantigen 1 like)
- PICALM (phosphatidylinositol binding clathrin assembly protein)
- SPG11 (SPG11 vesicle trafficking associated, spatacsin)
- ZFYVE26 (zinc finger FYVE-type containing 26)
